bronchial disease
Rattus norvegicus, Alliance of Genome Resources disease annotations

A lower respiratory tract disease that affects the airways leading into the lungs, which is caused due to inflammation of the bronchi and bronchioles, infection, or blockage.

Identifier: DOID:1176
Synonyms: bronchial diseases
Parent terms: is a lower respiratory tract disease
Child terms with annotated genes: bronchopneumonia (2); asthma (391); bronchitis (61); Bronchial Neoplasms (413); bronchiectasis (26)
Further genes annotated only to more specific terms: 748
Evidence codes: IDA direct assay; IEA electronic annotation; IEP expression pattern; IMP mutant phenotype

Associated genes (30):
- Cd14 (CD14 molecule): implicated via orthology, IEA based on CD14 (Hsa)
- Chuk (component of inhibitor of nuclear factor kappa B kinase complex): marker, IEP PMID:36152413
- Col1a1 (collagen type I alpha 1 chain): marker, IEP PMID:36152413
- Col2a1 (collagen type II alpha 1 chain): implicated, IDA PMID:24647564
- Ctla4 (cytotoxic T-lymphocyte-associated protein 4): implicated via orthology, IEA based on CTLA4 (Hsa)
- Dpp10 (dipeptidyl peptidase like 10): implicated via orthology, IEA based on DPP10 (Hsa)
- Esr1 (estrogen receptor 1): implicated via orthology, IEA based on ESR1 (Hsa)
- Gata3 (GATA binding protein 3): marker, IEP PMID:20118299
- Gpx1 (glutathione peroxidase 1): marker, IEP PMID:36152413
- Hnmt (histamine N-methyltransferase): implicated via orthology, IEA based on HNMT (Hsa)
- Ifng (interferon gamma): marker, IEP PMID:8690457
- Il10 (interleukin 10): marker via orthology, IEA based on IL10 (Hsa)
- Il13 (interleukin 13): implicated via orthology, IEA based on IL13 (Hsa) | marker, IEP PMID:36152413
- Il15 (interleukin 15): marker via orthology, IEA based on IL15 (Hsa)
- Il17a (interleukin 17A): marker via orthology, IEA based on IL17A (Hsa)
- Il18rap (interleukin 18 receptor accessory protein): implicated via orthology, IEA based on IL18RAP (Hsa)
- Il1rn (interleukin 1 receptor antagonist): implicated via orthology, IEA based on IL1RN (Hsa)
- Itgb3 (integrin subunit beta 3): implicated via orthology, IEA based on ITGB3 (Hsa)
- Mmp9 (matrix metallopeptidase 9): implicated via orthology, IEA based on MMP9 (Hsa)
- Ms4a2 (membrane spanning 4-domains A2): implicated via orthology, IEA based on MS4A2 (Hsa)
- Muc5ac (mucin 5AC, oligomeric mucus/gel-forming): marker, IEP PMID:36152413
- Nos2 (nitric oxide synthase 2): marker, IEP PMID:11076311; IEP PMID:20430162; IEP PMID:36152413 | implicated, IMP PMID:17607157
- Ptgs2 (prostaglandin-endoperoxide synthase 2): marker, IEP PMID:36152413
- Selp (selectin P): implicated via orthology, IEA based on SELP (Hsa)
- Serpina1 (serpin family A member 1): implicated via orthology, IEA based on SERPINA1 (Hsa)
- Sftpd (surfactant protein D): implicated, IDA PMID:12882759
- Sod1 (superoxide dismutase 1): marker, IEP PMID:36152413
- Tacr1 (tachykinin receptor 1): implicated, IMP PMID:18063836
- Tnf (tumor necrosis factor): marker, IEP PMID:36152413 | implicated via orthology, IEA based on TNF (Hsa)
- Tnfrsf1b (TNF receptor superfamily member 1B): implicated via orthology, IEA based on TNFRSF1B (Hsa)
